butanol dehydrogenase (NAD+) activity
Homo sapiens, Gene Ontology annotations

Catalysis of the reaction: butan-1-ol + NAD+ = butanal + H+ + NADH.

Identifier: GO:1990362
Parent terms: is a alcohol dehydrogenase (NAD+) activity
Aspect: molecular function
Evidence codes: EXP inferred from experiment; IDA direct assay; IEA electronic annotation

Genes annotated directly (2):
- ADH1B (alcohol dehydrogenase 1B (class I), beta polypeptide): enables, IDA PMID:3676282
- ADH1A (alcohol dehydrogenase 1A (class I), alpha polypeptide): enables, EXP PMID:2738060; IEA
